# long QT syndrome

Organism: Danio rerio
Source: Alliance of Genome Resources disease annotations
Evidence codes: IEA electronic annotation; TAS traceable author statement

An autosomal genetic disease that is characterized by delayed repolarization of the heart following a heartbeat increases the risk of episodes of torsade de pointes (TDP, a form of irregular heartbeat that originates from the ventricles).

Associated genes (15):
- ank2a (ankyrin 2a, neuronal): implicated via orthology, IEA based on ANK2 (Hsa)
- ank2b (ankyrin 2b, neuronal): implicated via orthology, IEA based on ANK2 (Hsa)
- arhgap36 (Rho GTPase activating protein 36): implicated via orthology, IEA based on rga-6 (Cel)
- kcnh2a (potassium voltage-gated channel subfamily H member 2a): implicated via orthology, IEA based on KCNH2 (Hsa), unc-103 (Cel)
- kcnh2b (potassium voltage-gated channel subfamily H member 2b): implicated via orthology, IEA based on KCNH2 (Hsa), unc-103 (Cel)
- kcnh6a (potassium voltage-gated channel subfamily H member 6a): implicated, TAS (tb218) PMID:28336914; TAS (tb218) PMID:21458413; TAS (s290) PMID:17592134 | implicated via orthology, IEA based on unc-103 (Cel)
- kcnh6b (potassium voltage-gated channel subfamily H member 6b): implicated via orthology, IEA based on unc-103 (Cel)
- kcnh7a (potassium voltage-gated channel subfamily H member 7a): implicated via orthology, IEA based on unc-103 (Cel)
- kcnq1.1 (potassium voltage-gated channel subfamily Q member 1, tandem duplicate 1): implicated via orthology, IEA based on KCNQ1 (Hsa)
- kcnq1.2 (potassium voltage-gated channel, KQT-like subfamily, member 1.2): implicated via orthology, IEA based on KCNQ1 (Hsa); IEA based on KCNQ1 (Hsa), Kcnq1 (Rno), kqt-3 (Cel)
- kcnq2a (potassium voltage-gated channel subfamily Q member 2a): implicated via orthology, IEA based on KCNQ (Dme), kqt-1 (Cel)
- kcnq3 (potassium voltage-gated channel subfamily Q member 3): implicated via orthology, IEA based on KCNQ (Dme), kqt-1 (Cel)
- kcnq5a (potassium voltage-gated channel subfamily Q member 5a): implicated via orthology, IEA based on KCNQ (Dme), kqt-1 (Cel)
- scn5lab (sodium channel, voltage gated, type V-like, alpha b): implicated via orthology, IEA based on SCN5A (Hsa)
- snta1 (syntrophin, alpha 1): implicated via orthology, IEA based on SNTA1 (Hsa)

Further genes annotated to more specific terms (22):
- akap9 (A-kinase anchoring protein 9)
- alg10 (ALG10 alpha-1,2-glucosyltransferase)
- cacna1c (calcium voltage-gated channel subunit alpha1 C)
- cacna1da (calcium voltage-gated channel subunit alpha1 Da)
- cacna1db (calcium voltage-gated channel subunit alpha1 Db)
- cacna1fa (calcium voltage-gated channel subunit alpha1 Fa)
- cacna1fb (calcium voltage-gated channel subunit alpha1 Fb)
- cacna1sa (calcium voltage-gated channel subunit alpha1 Sa)
- cacna1sb (calcium voltage-gated channel subunit alpha1 Sb)
- calm1a (calmodulin 1a)
- calm1b (calmodulin 1b)
- calm2a (calmodulin 2a (phosphorylase kinase, delta))
- calm2b (calmodulin 2b, (phosphorylase kinase, delta))
- calm3a (calmodulin 3a (phosphorylase kinase, delta))
- calm3b (calmodulin 3b (phosphorylase kinase, delta))
- cav3 (caveolin 3)
- kcnj2a (potassium inwardly rectifying channel subfamily J member 2a)
- kcnj2b (potassium inwardly rectifying channel subfamily J member 2b)
- kcnj5 (potassium inwardly rectifying channel subfamily J member 5)
- scn12aa (sodium channel, voltage gated, type XII, alpha a)
- scn4ba (sodium channel, voltage-gated, type IV, beta a)
- scn4bb (sodium channel, voltage-gated, type IV, beta b)

Identifier: DOID:2843
Synonyms: long Q-T syndrome; LQT; PROLONGED QT INTERVAL
Parent terms: is a intrinsic cardiomyopathy; is a congenital heart disease; is a syndrome; is a Cardiac Arrhythmias
Child terms with annotated genes: Andersen-Tawil syndrome (2); Timothy syndrome (7); long QT syndrome 16 (2); long QT syndrome 1 (2); long QT syndrome 2 (4); long QT syndrome 3 (2); long QT syndrome 8 (1); long QT syndrome 9 (1); long QT syndrome 10 (2); long QT syndrome 11 (1); long QT syndrome 12 (1); long QT syndrome 13 (1); long QT syndrome 14 (2); long QT syndrome 15 (2); Jervell-Lange Nielsen syndrome (2)
